# TYROSINE KINASE INHIBITOR

Organism: Homo sapiens
Source: DGIdb

Targets (26):
- AGTR1 (angiotensin II receptor type 1): NCI
- CCL11 (C-C motif chemokine ligand 11): NCI
- CD9 (CD9 molecule): NCI
- CDC25B (cell division cycle 25B): NCI
- CYP2B6 (cytochrome P450 family 2 subfamily B member 6): NCI
- F2R (coagulation factor II thrombin receptor): NCI
- FCER2 (Fc epsilon receptor II): NCI
- FLT3 (fms related receptor tyrosine kinase 3): NCI
- GCG (glucagon): NCI
- GFAP (glial fibrillary acidic protein): NCI
- HSPB1 (heat shock protein family B (small) member 1): NCI
- MARK2 (microtubule affinity regulating kinase 2): NCI
- MMP1 (matrix metallopeptidase 1): NCI
- NOS2 (nitric oxide synthase 2): NCI
- NQO1 (NAD(P)H quinone dehydrogenase 1): NCI
- NRG1 (neuregulin 1): NCI
- PAX2 (paired box 2): NCI
- PIK3CA (phosphatidylinositol-4,5-bisphosphate 3-kinase catalytic subunit alpha): NCI
- PIK3CB (phosphatidylinositol-4,5-bisphosphate 3-kinase catalytic subunit beta): NCI
- PLAU (plasminogen activator, urokinase): NCI
- PRKAA1 (protein kinase AMP-activated catalytic subunit alpha 1): NCI
- PYY (peptide YY): NCI
- RET (ret proto-oncogene): NCI
- SPP1 (secreted phosphoprotein 1): NCI
- TSHB (thyroid stimulating hormone subunit beta): NCI
- VWF (von Willebrand factor): NCI
